pemphigus
Saccharomyces cerevisiae S288C, Alliance of Genome Resources disease annotations

An autoimmune disease of skin and connective tissue that is characterized by blistering of the outer layer of the skin and mucous membranes (mouth, nose, throat, eyes, and genitals), causing lesions and blisters that are easily ruptured.

Identifier: DOID:9182
Parent terms: is a autoimmune disease of skin and connective tissue; is a bullous skin disease
Child terms with annotated genes: Hailey-Hailey disease (2)
Evidence codes: IEA electronic annotation

Associated genes (2):
- CTA1 (catalase A): marker via orthology, IEA based on CAT (Hsa)
- CTT1 (catalase T): marker via orthology, IEA based on CAT (Hsa)

Further genes annotated to more specific terms (2):
- PMC1 (calcium-transporting ATPase PMC1)
- PMR1 (Ca(2+)/Mn(2+)-transporting P-type ATPase PMR1)
